TMF1 (TATA element modulatory factor 1)
Homo sapiens, ChEA3 tissue library, hematopoietic

Content: genes co-expressed with the factor in samples of this tissue

Co-expressed genes (300):
AC013268.4, AC007064.29, RP11-803A13.1, VN1R5, NPAP1P7, RP11-1166P10.7, RP1-298M8.1, HNF4GP1, SLC25A36P1, OR52L2P, OR5V1, CTD-2165H16.3, TRGJP2, MRGPRX2, RP11-532F6.2, ZNF705EP, TAF1C, RP11-136I13.1, RP11-56H16.1, RP5-965K10.3, EXOSC2, RP11-802O23.4, LIAT1, PMS2P6, HMGB3P8,
RAD54L, DDX23, ZBTB3, COL6A4P2, TRIB1, TRGJP1, TRIQK, RP3-407E4.2, DIAPH2, METTL22, TYSND1, ANP32CP, CDC42EP3P1, H3P38, MPHOSPH10, MED11, MYO5A, USO1, NTMT1, RTN3, COX19, ATP13A4, RP5-1163L11.2, BTF3P7, ERC1,
CH17-264B6.3, ZMYM3, FKBP4P7, ZNF207, TPRX1, PKHD1L1, ANKRD36, RSRC2, TNPO1P3, ITGA5, RP11-341N2.5, ARL2BPP6, RBBP6, AC008694.2, LIG3, NENFP2, NBEAP1, PGAM5P1, DPH3, MKNK1, RPS20P2, AL355480.1, CTNNB1, HNRNPH3P1, RP11-611O2.2,
CLSPN, MTMR7, INTS4P1, CSNK1A1, USP14, AC112229.6, TLE3, MILR1, CROT, GTF2IP3, CACHD1, RP11-215G15.4, CREBBP, RUNX2, E2F3, RP11-43D4.2, THEM6, CBLIF, TOMM70, ZNF736, PSMF1, ASB14, ERVW-2, PHLDA2, TRIM51BP,
CTD-2566J3.2, SEPTIN2P1, TGM6, RP11-224P11.1, BAZ1B, MTND4P29, OLAH, ANP32AP1, RP1-292L20.2, PMS2P7, LTB4R2, RP11-441M10.1, MFAP1, ZNF581, RP11-371E8.4, TLK2, DNTTIP2, TRIM51EP, ZNF844, RPL36P16, ARFGAP2, RP11-58K22.2, RP11-30L15.4, RPL7P49, RP11-58H15.3,
CDC42P5, ZNF687, RP11-347H15.3, TMEM139, OR13E1P, ZNF92P1Y, IPCEF1, SLK, CBX5, FAM133B, ROCK1, CTA-242H14.1, GPX1P2, SCN1A, VPS37A, ASIP, TRIM51FP, SPA17P1, RP11-1396O13.1, IFIT1P1, DEDD, KRTCAP3, ZNF699, PRPF38B, RP4-620F22.3,
DENND1B, ZFP91, MYOD1, OR5BS1, IGLVIV-64, RHOXF1P3, GPR155, MYCLP2, RPSAP38, ZNF781, MIOS, TRIM51, TRIM43B, GALNT7, TXNDC17, AL109923.1, NAA16, RP11-323I14__A.1, AP000769.1, BRD3OS, CTD-3088G3.4, CUL1P1, SDCCAG8, KIAA1755, ZDHHC12,
IL5RA, LL0XNC01-73E8.1, CELF1, TRAPPC11, ST3GAL5, RHOXF1P1, TEX21P, RPL10P14, HMGB1P38, SSTR1, OSBP, SRSF1P1, MTND3P5, RP11-252I14.2, RP11-115N12.1, RP11-71C5.2, RRAGD, HIPK1, UBASH3B, BLOC1S6, OXSM, RP11-420C9.1, EEF1B2P3, RP11-2H8.3, ADD3,
PUDPP2, SH3RF3, GOLGA4, GATAD2B, AIG1P1, RP11-311B14.1, HMGB3P16, XXBAC-BPG170G13.31, TRDMT1, RP11-303G3.9, OR5H14, TMOD3, PRR11, CTD-3057O21.1, MMS22L, GABRB2, TMEM245, PPIL4, CTD-2262B20.1, OTUD4, AC079781.7, LIN54, CNEP1R1, GTF2F2P1, RP11-489M13.3,
SRRM1P3, CRYBG1, MTCO2P27, CNOT10, RPL17P3, UGDH, TNFRSF6B, PGM5P4, SIAH1, PRIMPOL, BDP1, TREM1, RP11-342M1.6, RASA1, TAS2R13, REST, DYNLT1, SEC23IP, TAMM41, DCAF8, P2RY10, SLC22A1, AC068657.2, BCLAF1, MSL2,
KRIT1, RPL34P34, SH3D19, AC006978.6, RP11-383G6.4, CFAP144P1, CTD-2192J16.17, CASP10, CHD8, ARB2A, FAHD1, MTCO1P28, RP11-17G11.1, TASOR, FNBP4, TCF19, ICOSLG, CCDC66, ARRDC5, SARAF, ZNF736P8Y, OR5B15P, ATP6V1H, FOXP3, TRA2B,
ZNF830, SBDS, ARF6, C16orf96, CMAHP, GSK3B, RP11-240B13.2, CLDN12, RPL35P4, MTRNR2L12, SFT2D2, RP11-274M17.2, MACF1, SYT1, DDX11, RPL22P19, RP11-379B18.1, RB1CC1, RUFY3, CCDC87, RASA2, RP11-318G8.2, RP11-452N17.1, RP11-313P13.4, PSMD7
